Organism: Homo sapiens
Source: Human Protein Atlas

Genes (39):
GAREM1, VEGFA, PDGFC, FGF5, EREG, IL1A, BTC, PROK1, FGF6, MDK, GKN1, YBX1, THBS4, PDGFB, ZNF16, PTN, IL1B, ITGB1BP1, FGF3, FGF7, VEGFB, CAT, FGF2, MACC1, PDGFA,
TGFB2, TGFB3, FGF1, VEGFD, FGF9, TGFA, PDGFD, PPBP, PGF, FGF4, FGF8, VEGFC, IGF2, OSM

Gene class: Mitogen
